microRNA set: BAZ1B
Species: Homo sapiens
Database: miEAA, NPInter mature

microRNAs (72):
- hsa-miR-299-3p
- hsa-miR-4429
- hsa-miR-342-3p
- hsa-miR-320d
- hsa-miR-300
- hsa-miR-16-2-3p
- hsa-miR-381-3p
- hsa-miR-181a-3p
- hsa-miR-30b-3p
- hsa-miR-200a-3p
- hsa-miR-495-3p
- hsa-miR-203a-3p
- hsa-miR-520c-3p
- hsa-miR-28-3p
- hsa-miR-600
- hsa-miR-377-3p
- hsa-miR-26b-3p
- hsa-miR-629-3p
- hsa-miR-641
- hsa-miR-181c-3p
- hsa-miR-6835-3p
- hsa-miR-193b-3p
- hsa-miR-519b-3p
- hsa-miR-16-1-3p
- hsa-miR-518e-3p
- hsa-miR-548g-3p
- hsa-miR-518f-3p
- hsa-miR-891b
- hsa-miR-505-3p
- hsa-miR-519a-3p
- hsa-miR-485-3p
- hsa-miR-432-3p
- hsa-miR-320c
- hsa-miR-597-5p
- hsa-miR-181b-5p
- hsa-miR-1298-5p
- hsa-miR-2116-3p
- hsa-miR-2114-3p
- hsa-miR-548t-5p
- hsa-miR-526a-5p
- hsa-miR-181d-5p
- hsa-miR-3065-3p
- hsa-miR-100-5p
- hsa-miR-370-3p
- hsa-miR-496
- hsa-miR-548n
- hsa-miR-125b-2-3p
- hsa-miR-539-3p
- hsa-miR-330-3p
- hsa-miR-320b
- hsa-miR-4273
- hsa-miR-877-3p
- hsa-miR-543
- hsa-miR-523-3p
- hsa-miR-32-3p
- hsa-miR-34c-3p
- hsa-miR-200b-3p
- hsa-miR-519c-3p
- hsa-miR-3162-5p
- hsa-miR-493-3p
- hsa-miR-708-3p
- hsa-miR-195-3p
- hsa-miR-302b-3p
- hsa-miR-338-3p
- hsa-miR-522-3p
- hsa-miR-22-3p
- hsa-miR-1294
- hsa-miR-518d-3p
- hsa-miR-10a-3p
- hsa-miR-93-3p
- hsa-miR-224-3p
- hsa-miR-488-3p
